# submandibular gland (part 2 of 2)

Organism: Mus musculus
Source: Alliance of Genome Resources curated wild-type expression
Aspect: anatomical structure

Genes expressed here, continued:
- Smgc: (TS27, immunohistochemistry) PMID:33305192; (TS28, immunohistochemistry) PMID:33305192; 6 more
- Homer1: (TS27, immunohistochemistry) PMID:32070057
- Atxn3: (TS24, immunohistochemistry) PMID:15233999
- Cog7: (TS28, knock-in reporter) PMID:24194600
- Mdp1: (TS28, knock-in reporter) PMID:24194600
- Adora1: (TS28, knock-in reporter) PMID:24194600
- Tubb3: (TS23, RT-PCR) PMID:35427599; (TS27, RT-PCR) PMID:35427599; 5 more
- Prkch: (TS27, western) PMID:12761849; (TS25, western) PMID:12761849; 3 more
- Ankk1: (TS28, RT-PCR) PMID:19853839
- Syce1l: (TS28, knock-in reporter) PMID:24194600
- Sumo1: (TS28, knock-in reporter) PMID:24194600
- Ccdc28a: (TS28, knock-in reporter) PMID:24194600
- Tex101: (TS28, knock-in reporter) PMID:24194600
- Rnf133: (TS28, knock-in reporter) PMID:24194600
- Cln3: (TS24, RNA in situ) PMID:27453211; (TS26, RNA in situ) PMID:27453211
- Oplah: (TS28, knock-in reporter) PMID:24194600
- Best2: (TS28, knock-in reporter) PMID:24194600
- Cbfb: (TS28, RNA in situ) PMID:25410786; (TS26, RNA in situ) PMID:25410786
- Ntrk3: (TS25, RNA in situ) PMID:8223273
- Nsun5: (TS28, knock-in reporter) PMID:24194600
- P4hb (prolyl 4-hydroxylase, beta polypeptide): (TS28, knock-in reporter) PMID:24194600
- Hbq1a: (TS28, knock-in reporter) PMID:24194600
- Ikzf5: (TS28, knock-in reporter) PMID:24194600
- Meis3: (TS28, knock-in reporter) PMID:24194600
- Runx3: (TS28, knock-in reporter) PMID:24194600; (TS28, RT-PCR) PMID:23532528
- Caskin2: (TS28, knock-in reporter) PMID:24194600
- Lpp (LIM domain containing preferred translocation partner in lipoma): (TS28, knock-in reporter) PMID:24194600
- Rab34: (TS28, knock-in reporter) PMID:24194600
- Barx1: (TS28, RT-PCR) PMID:23532528
- Padi2: (TS28, knock-in reporter) PMID:24194600
- Tln1: (TS26, western) PMID:11307167
- Esrra: (TS28, knock-in reporter) PMID:24194600
- Cyb5r3: (TS28, knock-in reporter) PMID:24194600
- Gfod1: (TS28, knock-in reporter) PMID:24194600
- Dpm3: (TS28, knock-in reporter) PMID:24194600
- Hspb1: (TS28, knock-in reporter) PMID:24194600
- Mylk: (TS28, RT-PCR) PMID:39217171; (TS27, RT-PCR) PMID:39217171
- Sesn1: (TS28, knock-in reporter) PMID:24194600
- Htr1a (5-hydroxytryptamine (serotonin) receptor 1A): (TS28, knock-in reporter) PMID:24194600
- Mir17: (TS28, RT-PCR) PMID:21660949; (TS25, RT-PCR) PMID:21660949; 1 more
- Impa1: (TS28, western) PMID:23205734
- Hpse: (TS25, RT-PCR) PMID:17959718; (TS28, RT-PCR) PMID:17959718; 1 more
- Rapgef1 (Rap guanine nucleotide exchange factor (GEF) 1): (TS28, knock-in reporter) PMID:24194600
- Cript: (TS28, knock-in reporter) PMID:24194600
- Acap1: (TS28, knock-in reporter) PMID:24194600
- Acta2: (TS27, RT-PCR) PMID:39217171; (TS24, immunohistochemistry) PMID:39217171; 14 more
- Aqp1: (TS26, western) PMID:20121927; (TS26, RT-PCR) PMID:20121927; 8 more
- Ephb4: (TS24, RNA in situ) PMID:7478528
- Krt9 (keratin 9): (TS28, knock-in reporter) PMID:24194600
- Dctn2: (TS28, knock-in reporter) PMID:24194600
- Stx2: (TS28, knock-in reporter) PMID:24194600
- Gstt1 (glutathione S-transferase, theta 1): (TS28, RT-PCR) PMID:33305192; (TS28, immunohistochemistry) PMID:33305192
- Actrt3: (TS28, knock-in reporter) PMID:24194600
- Tprn: (TS28, knock-in reporter) PMID:24194600
- Jag2: (TS24, RNA in situ) PMID:9486542
- Ascc1: (TS25, RNA in situ) PMID:26924529
- Dcdc2a: (TS28, RT-PCR) PMID:33305192
- Spp1: (TS28, knock-in reporter) PMID:24194600
- Mrpl51: (TS28, knock-in reporter) PMID:24194600
- Il1a: (TS28, knock-in reporter) PMID:24194600
- Ankfy1: (TS28, knock-in reporter) PMID:24194600
- Foxa1: (TS28, immunohistochemistry) PMID:15567715; (TS26, immunohistochemistry) PMID:15567715
- Slc39a7 (solute carrier family 39 (zinc transporter), member 7): (TS28, knock-in reporter) PMID:24194600
- Ppp1r26 (protein phosphatase 1, regulatory subunit 26): (TS28, knock-in reporter) PMID:24194600
- Zbed4: (TS28, knock-in reporter) PMID:24194600
- Hey1: (TS23, RNA in situ) PMID:10403790
- Htr1d: (TS28, knock-in reporter) PMID:24194600
- Il6ra: (TS28, knock-in reporter) PMID:24194600
- Heg1: (TS28, knock-in reporter) PMID:24194600
- Xbp1: (TS26, RNA in situ) PMID:7693055
- Rab24 (RAB24, member RAS oncogene family): (TS28, knock-in reporter) PMID:24194600
- Drg1: (TS27, RNA in situ) PMID:1280421
- Epn3: (TS28, knock-in reporter) PMID:24194600
- Sema6a: (TS28, knock-in reporter) PMID:24194600
- Tst: (TS28, knock-in reporter) PMID:24194600
- Elf3: (TS28, knock-in reporter) PMID:24194600
- Dnajb3: (TS28, knock-in reporter) PMID:24194600
- Slc2a2 (solute carrier family 2 (facilitated glucose transporter), member 2): (TS28, knock-in reporter) PMID:24194600
- Parp16 (poly (ADP-ribose) polymerase family, member 16): (TS28, knock-in reporter) PMID:24194600
- Tssk5: (TS28, knock-in reporter) PMID:24194600
- Rab36: (TS28, knock-in reporter) PMID:24194600
- Met: (TS25, RT-PCR) PMID:14517989; (TS24, RT-PCR) PMID:14517989
- Rln1: (TS28, knock-in reporter) PMID:24194600
- Hapln1 (hyaluronan and proteoglycan link protein 1): (TS28, knock-in reporter) PMID:24194600
- Poc1a: (TS28, knock-in reporter) PMID:24194600
- Smoc2: (TS28, knock-in reporter) PMID:24194600
- Tnfsf11: (TS28, RT-PCR) PMID:23303310; (TS27, immunohistochemistry) PMID:23303310; 1 more
- Cldn8: (TS27, immunohistochemistry) PMID:15366020; (TS24, western) PMID:15366020; 2 more
- Chil3: (TS28, RT-PCR) PMID:25294623
- Synm: (TS28, knock-in reporter) PMID:24194600
- Bpifa2: (TS28, immunohistochemistry) PMID:33305192; (TS28, immunohistochemistry) PMID:23789091; 4 more
- Mettl16: (TS28, knock-in reporter) PMID:24194600
- Emilin3: (TS28, knock-in reporter) PMID:24194600
- Pcgf1: (TS28, knock-in reporter) PMID:24194600
- Snx15: (TS28, knock-in reporter) PMID:24194600
- Cldn1: (TS24, immunohistochemistry) PMID:15366020; (TS24, western) PMID:15366020; 2 more
- Spi1: (TS28, knock-in reporter) PMID:24194600
- Hacl1 (2-hydroxyacyl-CoA lyase 1): (TS28, knock-in reporter) PMID:24194600
- Tlx1: (TS24, RNA in situ) PMID:7908826
- Ncoa1: (TS28, knock-in reporter) PMID:24194600
- Mid1ip1: (TS28, knock-in reporter) PMID:24194600
- 4933428G20Rik: (TS28, knock-in reporter) PMID:24194600
- Nkd2: (TS27, RT-PCR) PMID:33305192; (TS28, RT-PCR) PMID:33305192; 1 more
- Rai1: (TS28, knock-in reporter) PMID:17517686
- Fgf1: (TS28, RT-PCR) PMID:39217171
- Ednra: (TS28, knock-in reporter) PMID:24194600
- Smarcd2: (TS28, knock-in reporter) PMID:24194600
- Fzd5: (TS28, knock-in reporter) PMID:24194600
- Adar: (TS28, knock-in reporter) PMID:24194600
- Osm: (TS28, knock-in reporter) PMID:24194600
- Cwc27: (TS28, knock-in reporter) PMID:24194600
- Rp9: (TS28, knock-in reporter) PMID:24194600
- Chi3l1 (chitinase 3 like 1): (TS28, RT-PCR) PMID:25294623
- Zfp346: (TS28, knock-in reporter) PMID:24194600
- Alk: (TS24, immunohistochemistry) PMID:16458083; (TS24, RNA in situ) PMID:16458083
- Angptl3: (TS28, knock-in reporter) PMID:24194600
- Th: (TS28, immunohistochemistry) PMID:10482239; (TS27, immunohistochemistry) PMID:10482239; 1 more
- Ipp: (TS28, knock-in reporter) PMID:24194600
- Sugt1: (TS28, knock-in reporter) PMID:24194600
- Lef1: (TS28, knock-in reporter) PMID:24194600
- Dennd2d: (TS28, knock-in reporter) PMID:24194600
- Cox15 (cytochrome c oxidase assembly protein 15): (TS28, knock-in reporter) PMID:24194600
- Tmem14a: (TS28, knock-in reporter) PMID:24194600
- Higd2a: (TS28, knock-in reporter) PMID:24194600
- Eln: (TS24, RT-PCR) PMID:9382709
- Krt18: (TS23, immunohistochemistry) PMID:29181608; (TS27, immunohistochemistry) PMID:29181608
- Hsf1: (TS28, knock-in reporter) PMID:24194600
- Bpifb1 (BPI fold containing family B, member 1): (TS28, knock-in reporter) PMID:24194600
- Bcs1l: (TS26, immunohistochemistry) PMID:17049929; (TS25, immunohistochemistry) PMID:17049929; 1 more
- Zbtb32: (TS28, knock-in reporter) PMID:24194600
- Tmem184b: (TS28, knock-in reporter) PMID:24194600
- Ngfr: (TS27, RT-PCR) PMID:39217171
- Ptms: (TS28, knock-in reporter) PMID:24194600
- Rasd1: (TS28, knock-in reporter) PMID:24194600
- Mrps25: (TS28, knock-in reporter) PMID:24194600
- Ndufv1: (TS28, knock-in reporter) PMID:24194600
- Gys1: (TS27, immunohistochemistry) PMID:41518429; (TS26, immunohistochemistry) PMID:41518429; 4 more
- Dlg5: (TS28, knock-in reporter) PMID:24194600
- Nub1: (TS28, knock-in reporter) PMID:24194600
- Cxadr: (TS24, immunohistochemistry) PMID:15979067
- Cpb1 (carboxypeptidase B1): (TS28, knock-in reporter) PMID:24194600
- Cenpu: (TS27, RNA in situ) PMID:23724000; (TS28, RNA in situ) PMID:23724000
- Cfdp1: (TS24, RNA in situ) PMID:10415329
- Dnajb7: (TS28, knock-in reporter) PMID:24194600
- Tmt1b: (TS28, knock-in reporter) PMID:24194600
- Smim8: (TS28, knock-in reporter) PMID:24194600
- Ran: (TS28, RNA in situ) PMID:20028981; (TS25, RNA in situ) PMID:20028981
- Sik1: (TS28, knock-in reporter) PMID:24194600
- Ankrd1: (TS28, knock-in reporter) PMID:24194600
- Tpcn1: (TS28, knock-in reporter) PMID:24194600
- Tmem222: (TS28, knock-in reporter) PMID:24194600
- Arid3a: (TS28, knock-in reporter) PMID:24194600
- Aqp8 (aquaporin 8): (TS24, RT-PCR) PMID:20121927; (TS26, RT-PCR) PMID:20121927; 4 more
- Sh3tc2: (TS28, knock-in reporter) PMID:24194600
- Mims2: (TS28, knock-in reporter) PMID:24194600
- Atf6b: (TS28, knock-in reporter) PMID:24194600
- Spin1: (TS28, knock-in reporter) PMID:24194600
- Ppp1r9b: (TS28, knock-in reporter) PMID:24194600
- Jup: (TS28, knock-in reporter) PMID:24194600
- T: (TS24, western) PMID:27369076; (TS23, RT-PCR) PMID:27369076; 2 more
- Slc41a1: (TS28, knock-in reporter) PMID:24194600
- Sprr1b: (TS28, knock-in reporter) PMID:24194600
- Zfp14 (zinc finger protein 14): (TS28, knock-in reporter) PMID:24194600
- Dmp1: (TS28, knock-in reporter) PMID:24194600
- Catsperz: (TS28, knock-in reporter) PMID:24194600
- Hspb3: (TS28, knock-in reporter) PMID:24194600
- Ciroz: (TS28, knock-in reporter) PMID:24194600
- Prkca: (TS26, western) PMID:12761849; (TS27, western) PMID:12761849; 3 more
- Esp18 (exocrine gland secreted peptide 18): (TS28, RT-PCR) PMID:33305192; (TS28, RNA in situ) PMID:33305192
- Dnajc5g: (TS28, knock-in reporter) PMID:24194600
- Slc25a3: (TS28, knock-in reporter) PMID:24194600
- Krit1: (TS28, knock-in reporter) PMID:24194600
- Fgfr3: (TS26, RNA in situ) PMID:9032024
- Irx1: (TS28, knock-in reporter) PMID:24194600
- Sgta (small glutamine-rich tetratricopeptide repeat (TPR)-containing, alpha): (TS28, knock-in reporter) PMID:24194600
- Rab3ip: (TS28, knock-in reporter) PMID:24194600
- Vopp1: (TS28, knock-in reporter) PMID:24194600
- Crisp3 (cysteine-rich secretory protein 3): (TS28, RT-PCR) PMID:25410786; (TS26, RT-PCR) PMID:25410786; 1 more
- Prkci (protein kinase C, iota): (TS27, western) PMID:12761849; (TS26, western) PMID:12761849; 4 more
- Med11: (TS28, knock-in reporter) PMID:24194600
- Afap1l2: (TS28, knock-in reporter) PMID:24194600
- Adck2: (TS28, knock-in reporter) PMID:24194600
- Rrad: (TS28, knock-in reporter) PMID:24194600
- Efna4: (TS28, knock-in reporter) PMID:24194600
- Rdx: (TS28, knock-in reporter) PMID:24194600
- Ica1: (TS28, knock-in reporter) PMID:24194600
- Sfxn5: (TS28, knock-in reporter) PMID:24194600
- Hspa5: (TS28, knock-in reporter) PMID:24194600
- Ap1g1: (TS28, knock-in reporter) PMID:24194600
- Prpf6: (TS28, knock-in reporter) PMID:24194600
- Zmiz2: (TS28, knock-in reporter) PMID:24194600
- Dlk1: (TS24, RNA in situ) PMID:30888503
- Mrm3: (TS28, knock-in reporter) PMID:24194600
- Krt17: (TS28, immunohistochemistry) PMID:9786956; (TS28, knock-in reporter) PMID:24194600
- Galnt10: (TS24, RNA in situ) PMID:11159923; (TS25, RT-PCR) PMID:31882545; 1 more
- Ypel1: (TS28, knock-in reporter) PMID:24194600
- Mmp14: (TS27, RT-PCR) PMID:39217171
- Thra: (TS28, knock-in reporter) PMID:24194600
- Pcsk5: (TS28, knock-in reporter) PMID:24194600
- Nrp2: (TS23, RNA in situ) PMID:9331348
- Bace1: (TS28, RNA in situ) PMID:11032903
- Slc50a1: (TS28, knock-in reporter) PMID:24194600
- Fgf9: (TS28, RT-PCR) PMID:39217171; (TS27, RT-PCR) PMID:39217171
- Spag4: (TS28, knock-in reporter) PMID:24194600
- Ngf (nerve growth factor): (TS28, RT-PCR) PMID:39217171; (TS28, RT-PCR) PMID:25410786; 1 more
- Plcb4: (TS28, knock-in reporter) PMID:24194600
- Rab35 (RAB35, member RAS oncogene family): (TS28, knock-in reporter) PMID:24194600
- Fermt3 (fermitin family member 3): (TS28, knock-in reporter) PMID:24194600
- Fgf10 (fibroblast growth factor 10): (TS28, RT-PCR) PMID:17959718; (TS27, RT-PCR) PMID:17959718; 1 more
- Hs3st1: (TS28, RT-PCR) PMID:39217171; (TS27, RT-PCR) PMID:39217171
- Rnf13: (TS28, knock-in reporter) PMID:24194600
- Rnmt: (TS28, knock-in reporter) PMID:24194600
- Nrg1: (TS26, western) PMID:15254894; (TS24, western) PMID:15254894
- Cacnb2: (TS28, knock-in reporter) PMID:24194600
- Ilrun: (TS28, knock-in reporter) PMID:24194600
- Ska2: (TS28, knock-in reporter) PMID:24194600
- Hc: (TS28, knock-in reporter) PMID:24194600
- Rab20: (TS28, knock-in reporter) PMID:24194600
- Rbm26: (TS28, knock-in reporter) PMID:24194600
- Aimp1: (TS24, RNA in situ) PMID:10878614
- Akr1d1: (TS28, knock-in reporter) PMID:24194600
- Phkg2: (TS28, knock-in reporter) PMID:24194600
- Ift74: (TS28, knock-in reporter) PMID:24194600
- Cacna2d3: (TS28, knock-in reporter) PMID:24194600
- Ssbp2: (TS28, knock-in reporter) PMID:24194600
- Ogn: (TS28, knock-in reporter) PMID:24194600
- Macir: (TS28, knock-in reporter) PMID:24194600
- Galnt18: (TS23, RT-PCR) PMID:31882545; (TS25, RT-PCR) PMID:31882545
- Pip: (TS28, RT-PCR) PMID:12890565; (TS27, RT-PCR) PMID:12890565; 4 more
- Rmp64: (TS28, knock-in reporter) PMID:24194600
- Muc20: (TS28, RT-PCR) PMID:31882545; (TS27, RT-PCR) PMID:31882545
- Resp18: (TS28, knock-in reporter) PMID:24194600
- Zwilch: (TS28, knock-in reporter) PMID:24194600
- Galnt4: (TS23, RT-PCR) PMID:31882545; (TS24, RNA in situ) PMID:11159923; 1 more
- Bhlha15: (TS26, immunohistochemistry) PMID:37296120; (TS27, immunohistochemistry) PMID:33305192; 2 more
- Toe1: (TS28, knock-in reporter) PMID:24194600
- Abcg8: (TS28, knock-in reporter) PMID:24194600
- Cldn4: (TS24, western) PMID:15366020; (TS24, immunohistochemistry) PMID:15366020; 2 more
- Try4: (TS28, knock-in reporter) PMID:24194600
- Barx2: (TS28, RT-PCR) PMID:23532528
- Inf2: (TS28, knock-in reporter) PMID:24194600
- Hdac10: (TS28, knock-in reporter) PMID:24194600
- Cdk9: (TS28, knock-in reporter) PMID:24194600
- Antkmt (adenine nucleotide translocase lysine methyltransferase): (TS28, knock-in reporter) PMID:24194600
- Atp5po: (TS28, knock-in reporter) PMID:24194600
- Sdc2: (TS28, knock-in reporter) PMID:24194600
- Dbr1: (TS28, knock-in reporter) PMID:24194600
- Itga5: (TS26, immunohistochemistry) PMID:11307167
- Vcl: (TS28, western) PMID:12112462
- Rxfp4 (relaxin family peptide receptor 4): (TS28, knock-in reporter) PMID:24194600
- Kifc2: (TS28, knock-in reporter) PMID:24194600
- Mmp23: (TS28, knock-in reporter) PMID:24194600
- Dnase1l2: (TS28, knock-in reporter) PMID:24194600
- Srcin1: (TS28, knock-in reporter) PMID:24194600
- Prkab1: (TS28, knock-in reporter) PMID:24194600
- Aqp11: (TS26, RT-PCR) PMID:20156259; (TS25, RT-PCR) PMID:20156259; 4 more
- Heyl: (TS28, knock-in reporter) PMID:24194600
- Lin28b: (TS28, knock-in reporter) PMID:24194600
- Tmem106b: (TS28, knock-in reporter) PMID:24194600
- Grb2: (TS25, RNA in situ) PMID:7689150; (TS27, RNA in situ) PMID:7689150
- Atrip: (TS28, knock-in reporter) PMID:24194600
- Tmco6: (TS28, knock-in reporter) PMID:24194600
- Ret: (TS28, RNA in situ) PMID:33305192
- Ranbp2: (TS28, knock-in reporter) PMID:24194600
- Prom2 (prominin 2): (TS28, knock-in reporter) PMID:24194600
- Galnt17: (TS23, RT-PCR) PMID:31882545; (TS25, RT-PCR) PMID:31882545
- Nfib: (TS26, immunohistochemistry) PMID:25403566
- Kcnj3: (TS28, knock-in reporter) PMID:24194600
- Ube2m: (TS28, knock-in reporter) PMID:24194600
- Cdca5: (TS28, knock-in reporter) PMID:24194600
- Nme6: (TS28, knock-in reporter) PMID:24194600
- Npsr1 (neuropeptide S receptor 1): (TS28, knock-in reporter) PMID:24194600
- Cfap68: (TS28, knock-in reporter) PMID:24194600
- Krt19: (TS28, immunohistochemistry) PMID:29181608; (TS24, immunohistochemistry) PMID:41732276; 2 more
- Arhgef10: (TS28, knock-in reporter) PMID:24194600
- Spag17: (TS28, knock-in reporter) PMID:24194600
- Phf8: (TS24, RNA in situ) PMID:16199551
- Srp9: (TS28, knock-in reporter) PMID:24194600
- Myorg: (TS28, knock-in reporter) PMID:24194600
- Acsm2: (TS28, knock-in reporter) PMID:24194600
- Hs2st1: (TS28, RT-PCR) PMID:39217171
- Gramd1c: (TS28, knock-in reporter) PMID:24194600
- Muc1: (TS26, immunohistochemistry) PMID:37296120; (TS28, RT-PCR) PMID:31882545; 1 more
- Capn5: (TS28, knock-in reporter)
- Aurka (aurora kinase A): (TS28, knock-in reporter) PMID:24194600
- Cdc42: (TS25, western) PMID:12112462; (TS26, immunohistochemistry) PMID:12112462; 6 more
- Ndst2: (TS28, RT-PCR) PMID:39217171
- Arrb1: (TS28, knock-in reporter) PMID:24194600
- Cd164: (TS28, northern) PMID:10491205
- Chil4: (TS28, RT-PCR) PMID:25294623
- Slc35h1: (TS28, knock-in reporter) PMID:24194600
- Ppp6r2: (TS28, knock-in reporter) PMID:24194600
- Gimap6: (TS28, knock-in reporter) PMID:24194600
- Mars2 (methionine-tRNA synthetase 2 (mitochondrial)): (TS28, knock-in reporter) PMID:24194600
- Ubd: (TS28, knock-in reporter) PMID:24194600
- Vegfb: (TS28, knock-in reporter) PMID:24194600
- Mrpl47: (TS28, knock-in reporter) PMID:24194600
- Pfdn6: (TS28, knock-in reporter) PMID:24194600
- Ube2a (ubiquitin-conjugating enzyme E2A): (TS28, knock-in reporter) PMID:24194600
- Ypel3: (TS28, knock-in reporter) PMID:24194600
- Rgcc (regulator of cell cycle): (TS28, knock-in reporter) PMID:24194600
- R3hcc1l: (TS28, knock-in reporter) PMID:24194600
- Rpa1: (TS28, knock-in reporter) PMID:24194600
- D1Pas1: (TS28, knock-in reporter) PMID:24194600
- Ermp1: (TS28, knock-in reporter) PMID:24194600
- Trpc5: (TS28, knock-in reporter) PMID:24194600
- Slc6a3: (TS28, knock-in reporter) PMID:24194600
- Stox2 (storkhead box 2): (TS28, knock-in reporter) PMID:24194600
- Sdhb: (TS28, knock-in reporter) PMID:24194600
- Klf9: (TS28, knock-in reporter) PMID:24194600
- Aldh1a3: (TS28, knock-in reporter) PMID:24194600
- Nat1: (TS28, knock-in reporter) PMID:24194600
- Sostdc1 (sclerostin domain containing 1): (TS28, knock-in reporter) PMID:24194600
- Phpt1: (TS28, knock-in reporter) PMID:24194600
- Nr2f1: (TS28, knock-in reporter) PMID:24194600
- Lama5: (TS28, RT-PCR) PMID:17601529; (TS27, RT-PCR) PMID:17601529; 3 more
- Sorbs2: (TS28, knock-in reporter) PMID:24194600
- Dnaja1: (TS28, knock-in reporter) PMID:24194600
- Dnajc9: (TS28, knock-in reporter) PMID:24194600
- Htr7: (TS28, knock-in reporter) PMID:24194600
- Myo1h: (TS28, knock-in reporter) PMID:24194600
- Tmub2: (TS28, knock-in reporter) PMID:24194600
- Cpe (carboxypeptidase E): (TS28, knock-in reporter) PMID:24194600
- Stk26 (serine/threonine kinase 26): (TS28, knock-in reporter) PMID:24194600
- Adamts15: (TS28, knock-in reporter) PMID:24194600
- Htr1b: (TS28, knock-in reporter) PMID:24194600
- Tmem151b: (TS28, knock-in reporter) PMID:24194600
- Dnajc14: (TS28, knock-in reporter) PMID:24194600
- Lamb2: (TS25, RT-PCR) PMID:17601529; (TS27, RT-PCR) PMID:17601529; 1 more
- Atr: (TS28, knock-in reporter) PMID:24194600
- Elavl1: (TS28, knock-in reporter) PMID:24194600
- Hgf: (TS25, RT-PCR) PMID:14517989; (TS24, RT-PCR) PMID:14517989
- Lgi4: (TS28, knock-in reporter) PMID:24194600
- Ap4e1: (TS28, knock-in reporter) PMID:24194600
- Retsat: (TS28, knock-in reporter) PMID:24194600
- Pcdhb22: (TS28, knock-in reporter) PMID:24194600
- Ptpn5: (TS28, knock-in reporter) PMID:24194600
- Dlk2: (TS24, RNA in situ) PMID:30888503
- Enox1: (TS28, knock-in reporter) PMID:24194600
- Mtmr3: (TS28, knock-in reporter) PMID:24194600
- Dnajc28: (TS28, knock-in reporter) PMID:24194600
- Lrrk2: (TS28, RT-PCR) PMID:20403420
- Stxbp5l: (TS28, knock-in reporter) PMID:24194600
- Lama2 (laminin, alpha 2): (TS27, RT-PCR) PMID:17601529; (TS28, RT-PCR) PMID:17601529; 1 more
- Mpzl1: (TS28, knock-in reporter) PMID:24194600
- Stx18: (TS28, knock-in reporter) PMID:24194600
- Lpo: (TS27, RT-PCR) PMID:39217171; (TS28, RT-PCR) PMID:39217171; 2 more
- Nek2: (TS28, knock-in reporter) PMID:24194600
- Sod2: (TS25, RNA in situ) PMID:21710439; (TS24, RNA in situ) PMID:21710439; 4 more
- Ptcd3: (TS28, knock-in reporter) PMID:24194600
- Cr1l: (TS28, knock-in reporter) PMID:24194600
- Ccna1: (TS26, RT-PCR) PMID:19371398; (TS27, RT-PCR) PMID:19371398
- Arih2: (TS28, knock-in reporter) PMID:24194600
- Hsd17b11: (TS28, knock-in reporter) PMID:24194600
- Sgpl1: (TS28, knock-in reporter) PMID:24194600
- Acvr1: (TS28, knock-in reporter) PMID:24194600
- Fn1: (TS26, western) PMID:11307167; (TS27, RT-PCR) PMID:9382709; 10 more
- Lama3: (TS27, RT-PCR) PMID:17601529; (TS28, RT-PCR) PMID:17601529; 1 more
- Ace: (TS28, knock-in reporter) PMID:24194600
- Cgn: (TS28, knock-in reporter) PMID:24194600
- Slc75a1: (TS28, knock-in reporter) PMID:24194600
- Tnfaip2 (tumor necrosis factor, alpha-induced protein 2): (TS25, RNA in situ) PMID:8106408; (TS24, RNA in situ) PMID:8106408; 1 more
- Ucp1: (TS28, knock-in reporter) PMID:24194600
- Ostm1: (TS27, RNA in situ) PMID:12627228
- Arg1: (TS27, RNA in situ) PMID:12049781; (TS25, RNA in situ) PMID:12049781
- Foxi2: (TS28, knock-in reporter) PMID:24194600; (TS26, RNA in situ) PMID:16289364
- Pgs1: (TS28, knock-in reporter) PMID:24194600
- Tbck: (TS28, knock-in reporter) PMID:24194600
- Snx3: (TS28, knock-in reporter) PMID:24194600
- Brms1: (TS28, knock-in reporter) PMID:24194600
- Egf: (TS27, RT-PCR) PMID:39217171; (TS28, RT-PCR) PMID:1728582; 4 more
- Tgm2 (transglutaminase 2, C polypeptide): (TS28, RT-PCR) PMID:15740708; (TS24, RT-PCR) PMID:15740708; 6 more
- Cp: (TS28, knock-in reporter) PMID:24194600
- Gfra3: (TS28, RT-PCR) PMID:33305192; (TS28, immunohistochemistry) PMID:33305192; 2 more
- Psmf1: (TS28, knock-in reporter) PMID:24194600
- Sprr3: (TS28, knock-in reporter) PMID:24194600
- Hip1r: (TS25, RNA in situ) PMID:24712472
- Ptprs: (TS28, knock-in reporter) PMID:24194600
- Btg2: (TS28, knock-in reporter) PMID:24194600; (TS28, RNA in situ) PMID:18195048
- Tln2 (talin 2): (TS26, western) PMID:11307167
- Cldn7: (TS24, western) PMID:15366020; (TS24, RT-PCR) PMID:15366020; 2 more
- Ceacam16: (TS28, knock-in reporter) PMID:24194600
- Wdr12: (TS28, knock-in reporter) PMID:24194600
- Micos13: (TS28, knock-in reporter) PMID:24194600
- Bbs10: (TS28, knock-in reporter) PMID:24194600
- Abo: (TS28, knock-in reporter) PMID:24194600
- Ctnnd1: (TS26, immunohistochemistry) PMID:23789091; (TS28, immunohistochemistry) PMID:23789091; 1 more
- Cnbp: (TS28, knock-in reporter) PMID:24194600
- Ube2j1: (TS28, knock-in reporter) PMID:24194600
- Gprc5b: (TS28, knock-in reporter) PMID:24194600
- Hand2: (TS26, RNA in situ) PMID:12729557
- Runx1: (TS28, RT-PCR) PMID:23532528; (TS28, RT-PCR) PMID:25410786; 2 more
- Rab3gap2: (TS28, knock-in reporter) PMID:24194600
- Cep295nl: (TS28, knock-in reporter) PMID:24194600
- Dhx30: (TS28, knock-in reporter) PMID:24194600
- Tjp1: (TS27, immunohistochemistry) PMID:15366020; (TS26, immunohistochemistry) PMID:23789091; 6 more
- Acsf2: (TS28, knock-in reporter) PMID:24194600
- Mapk8: (TS26, western) PMID:11307167
- Snx18: (TS28, knock-in reporter) PMID:24194600
- Isca1: (TS28, knock-in reporter) PMID:24194600
- Ivd: (TS28, knock-in reporter) PMID:24194600
- Plcg1: (TS24, western) PMID:12761849; (TS25, western) PMID:12761849; 3 more
- Sorcs1: (TS26, RNA in situ) PMID:18315530
- Tex2: (TS28, knock-in reporter) PMID:24194600
- Rln3: (TS28, knock-in reporter) PMID:24194600
- Pitx3 (paired-like homeodomain transcription factor 3): (TS28, knock-in reporter) PMID:24194600
- 4930563E22Rik: (TS28, knock-in reporter) PMID:24194600
- Pum2: (TS28, knock-in reporter) PMID:24194600
- Asf1a: (TS28, knock-in reporter) PMID:24194600
- Adck5: (TS28, knock-in reporter) PMID:24194600
- Chrm1: (TS27, RT-PCR) PMID:35427599; (TS25, RT-PCR) PMID:35427599; 2 more
- Epb41: (TS28, knock-in reporter) PMID:24194600
- Ren1: (TS28, northern) PMID:2172970
- Fam53b: (TS28, knock-in reporter) PMID:24194600
- Mir20a: (TS25, RT-PCR) PMID:21660949; (TS28, RT-PCR) PMID:21660949; 1 more
- Rasa3: (TS28, knock-in reporter) PMID:24194600
- Pibf1: (TS28, knock-in reporter) PMID:24194600
- Pip5k1c: (TS28, knock-in reporter) PMID:24194600
- Ndst1: (TS28, RT-PCR) PMID:39217171
- Krt4: (TS27, immunohistochemistry) PMID:29181608; (TS23, immunohistochemistry) PMID:29181608; 1 more
- Moxd1 (monooxygenase, DBH-like 1): (TS28, knock-in reporter) PMID:24194600
- Espnl: (TS28, knock-in reporter) PMID:24194600
- Kif1b: (TS28, knock-in reporter) PMID:24194600
- Hs6st1: (TS28, RT-PCR) PMID:39217171
- Pdgfrb: (TS28, immunohistochemistry) PMID:23789091; (TS23, RT-PCR) PMID:18559345; 1 more
- Rint1: (TS28, knock-in reporter) PMID:24194600
- Ccdc88c: (TS28, knock-in reporter) PMID:24194600
- Chn1: (TS28, knock-in reporter) PMID:24194600
- Vim: (TS26, western) PMID:11307167; (TS28, immunohistochemistry) PMID:33305192; 2 more
- Spmap2: (TS28, knock-in reporter) PMID:24194600
- C1qtnf5: (TS28, knock-in reporter) PMID:24194600
- Bacc1: (TS28, knock-in reporter) PMID:24194600
- Tyw1: (TS28, knock-in reporter) PMID:24194600
- Pigh: (TS28, knock-in reporter) PMID:24194600
- Crbn: (TS28, knock-in reporter) PMID:24194600
- Vsig8: (TS28, knock-in reporter) PMID:24194600
- Etl4: (TS23, RNA in situ) PMID:26678520
- Klk14: (TS28, knock-in reporter) PMID:24194600
- Wars2: (TS28, knock-in reporter) PMID:24194600
- Rbm4b: (TS28, knock-in reporter) PMID:24194600
- Rbm22: (TS28, knock-in reporter) PMID:24194600
- Cldn6: (TS27, immunohistochemistry) PMID:15366020; (TS24, immunohistochemistry) PMID:15366020; 2 more
- Ms4a3: (TS28, knock-in reporter) PMID:24194600
- Inpp5e: (TS28, knock-in reporter) PMID:24194600
- Agpat1: (TS28, knock-in reporter) PMID:24194600
- Ube3c: (TS28, knock-in reporter) PMID:24194600
- Arrb2: (TS28, knock-in reporter) PMID:24194600
- Dbn1 (drebrin 1): (TS28, knock-in reporter) PMID:24194600
- Marchf3 (membrane associated ring-CH-type finger 3): (TS28, knock-in reporter) PMID:24194600
- Galnt1: (TS27, RT-PCR) PMID:31882545; (TS23, RT-PCR) PMID:31882545; 3 more
- Abcg2: (TS28, knock-in reporter) PMID:24194600
- Galp: (TS28, knock-in reporter) PMID:24194600
- Ifnk: (TS28, knock-in reporter) PMID:24194600
- Postn: (TS27, RT-PCR) PMID:39217171; (TS28, RT-PCR) PMID:39217171
- Cyb5d1: (TS28, knock-in reporter) PMID:24194600
- Izumo1r (IZUMO1 receptor, JUNO): (TS28, knock-in reporter) PMID:24194600
- Cdc50b: (TS28, knock-in reporter) PMID:24194600
- Dnajb12 (DnaJ heat shock protein family (Hsp40) member B12): (TS28, knock-in reporter) PMID:24194600
- Nhsl1: (TS28, knock-in reporter) PMID:24194600
- Klk1: (TS26, RT-PCR) PMID:25410786; (TS28, RT-PCR) PMID:25410786
- Lama1: (TS28, RT-PCR) PMID:17601529; (TS27, RT-PCR) PMID:17601529; 2 more
- Sema3f: (TS24, RNA in situ) PMID:9875739; (TS25, RNA in situ) PMID:9875739
- Enpp5: (TS28, knock-in reporter) PMID:24194600
- Amy1: (TS28, RT-PCR) PMID:25410786
- Cilk1 (ciliogenesis associated kinase 1): (TS28, knock-in reporter) PMID:24194600
- Lpar6: (TS28, knock-in reporter) PMID:24194600
- Exosc8: (TS28, knock-in reporter) PMID:24194600
- Plin4: (TS28, knock-in reporter) PMID:24194600
- Sox2: (TS24, western) PMID:27369076; (TS23, western) PMID:27369076
- Borcs6: (TS28, knock-in reporter) PMID:24194600
- Igsf11 (immunoglobulin superfamily, member 11): (TS28, knock-in reporter) PMID:24194600
- Steap3: (TS28, knock-in reporter) PMID:24194600
- Crygs: (TS28, knock-in reporter) PMID:24194600
- Galnt2: (TS25, RT-PCR) PMID:31882545; (TS24, RNA in situ) PMID:11159923; 3 more
- Cdh1: (TS24, immunohistochemistry) PMID:12112462; (TS24, western) PMID:27369076; 7 more
- Prss40: (TS28, knock-in reporter) PMID:24194600
- Ghrhr: (TS28, knock-in reporter) PMID:24194600
- Rexo4: (TS28, knock-in reporter) PMID:24194600
- Lman1l: (TS28, knock-in reporter) PMID:24194600
- Timm22: (TS28, knock-in reporter) PMID:24194600
- Prr15l: (TS28, knock-in reporter) PMID:24194600
- Pate2: (TS28, knock-in reporter) PMID:24194600
- Hs3st3a1 (heparan sulfate (glucosamine) 3-O-sulfotransferase 3A1): (TS28, RT-PCR) PMID:39217171
- Il33 (interleukin 33): (TS28, knock-in reporter) PMID:24194600
- Ghr: (TS28, knock-in reporter) PMID:24194600
- Fitm2: (TS28, knock-in reporter) PMID:24194600
- Tnfsf18: (TS28, knock-in reporter) PMID:24194600
- Zbtb4: (TS28, knock-in reporter) PMID:24194600
- Ddrgk1: (TS28, knock-in reporter) PMID:24194600
- Runx2: (TS28, RNA in situ) PMID:25410786; (TS28, RT-PCR) PMID:23532528; 1 more
- Hspg2: (TS28, RT-PCR) PMID:17959718; (TS27, RT-PCR) PMID:17959718; 3 more
- Mrgpre: (TS28, knock-in reporter) PMID:24194600
- Dmap1: (TS28, knock-in reporter) PMID:24194600
- Gdi2 (GDP dissociation inhibitor 2): (TS24, RNA in situ) PMID:7543319
- Robo4 (roundabout guidance receptor 4): (TS28, knock-in reporter) PMID:24194600
- Dcxr (dicarbonyl L-xylulose reductase): (TS28, knock-in reporter) PMID:24194600
- Fzd4: (TS28, knock-in reporter) PMID:24194600
- Chtop: (TS24, immunohistochemistry) PMID:19858291
- Mex3b: (TS28, knock-in reporter) PMID:24194600
- Wtip: (TS28, knock-in reporter) PMID:24194600
- Ifng: (TS28, knock-in reporter) PMID:24194600
- Agt: (TS28, RT-PCR) PMID:39217171
- Prss2: (TS28, knock-in reporter) PMID:24194600
- Atrn: (TS28, knock-in reporter) PMID:24194600
- Fam20a: (TS28, knock-in reporter) PMID:24194600
- Mir18 (microRNA 18): (TS25, RT-PCR) PMID:21660949; (TS28, RT-PCR) PMID:21660949; 1 more
- Llgl2 (LLGL2 scribble cell polarity complex component): (TS28, knock-in reporter) PMID:24194600
- Fgfr1: (TS27, RT-PCR) PMID:39217171
- Dnajc7: (TS28, knock-in reporter) PMID:24194600
- Rabac1: (TS28, knock-in reporter) PMID:24194600
- Itgb1: (TS28, western) PMID:12112462
- Dram2: (TS28, knock-in reporter) PMID:24194600
- Neurl2: (TS28, knock-in reporter) PMID:24194600
- Ift88: (TS28, knock-in reporter) PMID:24194600
- Nfe2l2: (TS23, RNA in situ) PMID:8943040
- Pccb: (TS28, knock-in reporter) PMID:24194600
- Slc25a35: (TS28, knock-in reporter) PMID:24194600
- Bola1: (TS28, knock-in reporter) PMID:24194600
- Polr2h: (TS28, knock-in reporter) PMID:24194600
- Tomm6: (TS28, knock-in reporter) PMID:24194600
- Ldb2: (TS23, RNA in situ) PMID:10431247
- Gbp2: (TS28, knock-in reporter) PMID:24194600

Further genes annotated to more specific terms (21):
Epcam Flcn Irf6 Egfr Ercc3 Muc19 Col5a1 Col6a1 Wnt9b Tgfbi Pcdh1 Map2k1 Pbx3 Evc2 Alcam Vsnl1 Fgf7 Nfkbia Mdk Pmp22 Sell

Identifier: EMAPA:18812
Parent terms: is a major salivary gland; part of oral region
Child terms with annotated genes: submandibular gland epithelium (42); submandibular gland mesenchyme (19); submandibular duct (23)
